# Rpn5

Organism: Drosophila melanogaster
Source: FlyEnrichr library WikiPathways 2018
Set type: genes taking part in a curated pathway

Genes (10):
CG12096, Prosbeta7, Rpn1, Rpn10, Rpn12, Rpn2, Rpn3, Rpn6, Rpn9, Ubi-p63E
